PMC8102200-41375 2021 1234 MOESM6 ESM.xlsx-one-step-up-Unnamed 0
Homo sapiens, Enrichr library Rummagene signatures

Study: PMC8102200
Set type: gene sets mined from supplementary tables of open-access papers
Resource: https://rummagene.com/

Labelled up (1924):
GRK4, PSMD4, ARID3A, PI4K2B, ZFYVE21, CRADD, IGSF8, DPM2, TUT1, MBOAT7, NPHP4, HMGN5, KIAA0930, CLIP4, ACP6, CBX8, FAM90A7, CEACAM5, HAX1, SERAC1, MED12L, TECTA, DGCR6L, CCDC142, TMEM147,
TMEM214, ZSCAN20, IFNAR1, FAM111A, RGS14, DOK3, SLFN12L, DCBLD1, H2BC13, APOL2, PLCB3, LZIC, SLC17A9, ATP8B3, ERCC4, IRF7, TRIP6, LARP4, TBC1D8B, SURF4, GFM1, FAM90A12, JRK, GOLM2, FAM90A9,
PUDP, FAM90A15, TEX9, SMG9, PRMT7, TGDS, RER1, CLPB, SCYL3, UBQLN4, AHCYL1, CDK18, FBXL8, PYGO2, GOLPH3, PAK1, CUL7, MTHFSD, IFIT1, NDUFA3, CLN6, CXXC1, DNAJC7, COG6, SLC12A6,
DUSP26, FAHD2A, FAM90A22, CCDC61, DHX32, PSENEN, DUSP7, GBP5, ZNF696, INKA2, FAM90A23, YIPF4, KHK, CCZ1B, DENND6B, IRS1, TCHP, FKBP3, POLR2J3, ZNF213, ZSCAN22, BLNK, RNPEP, HSPA5, CSNK2A1,
SCAMP2, CTIF, CLPTM1L, GPR155, TTC33, ATL3, LAGE3, ALG1L2, COQ5, CYBA, UBA3, ELP4, ABCD2, TMEM41A, POLR2J2, POP5, PLEKHA8P1, LAG3, EDNRB, TAF4, EEF1AKMT3, IDE, COX5A, MGLL, SMYD2,
NDUFS1, DHX34, PWWP3A, ERO1A, SCPEP1, PLD3, OSTF1, EFNA4, PSG9, DHRS13, CBR4, TMEM186, AGTRAP, MFSD12, MX2, NCMAP, ZCCHC9, ZNG1A, PARS2, PIGP, TSPAN5, CD200R1L, NSMCE2, RSPH3, MEAK7,
SLC38A10, PCYOX1, GTF3A, EIF2B1, GLIPR1, FPGT, FAM149A, DENND10P1, DCAKD, PRR5, TMEM223, NAXE, ARMC7, RNF122, MOSMO, XKR6, PTER, UTP14A, TEFM, DERL1, B4GALT2, AP5S1, NUBP2, ATP5PD, IPO13,
SULT1A2, CCDC121, PARP2, ITGA6, ALKBH3, NT5DC1, PLCD1, PREPL, RFXANK, SLC39A11, PFDN6, UTP11, PPP1R3B, PUS7L, LAMP2, ADORA2A, CFDP1, EARS2, MRPL2, ZNF710, TMEM230, IFT81, TIMCC, TOR3A, HGH1,
FBXO6, TNFSF13B, NVL, TMEM263, PIGK, CAT, MGAT3, ERLIN2, MID1, VKORC1L1, TM9SF2, ANXA5, SPCS3, ZNF691, PRCP, EBPL, AIFM2, SH3BGRL, H6PD, GALK2, NDUFS2, BBS10, HDDC3, HM13, XRCC1,
KIAA0040, MLYCD, TPD52L2, NFYC, RCAN1, MINDY1, STAT2, EXOC4, ENOX2, FLOT2, NDUFAF1, BRD8, FAM90A14, ETNK1, RIGI, OAS3, CD151, PSMB5, CMC1, DHRS4L1, NOMO2, PUS3, DNMT3B, UBA1, CTNNA1,
PRSS16, HEMK2, PNPO, PSG4, H2AC4, R3HDM1, SCLT1, RNF14, SLC35B4, BCAP31, SLC29A3, TMEM59, PSEN2, PARP9, DTWD2, CHMP5, AAK1, SPOP, TMLHE, SUMF2, ZCRB1, CIAO2A, TRMT112, ECHDC1, CASP3,
ACSL5, PSG6, RHBDD1, ZNF248, SPSB1, FN3KRP, PRKCI, RIPK3, MITD1, RPS6KA4, PCNX4, HEXIM2, ATP5MF, BABAM1, SLC47A1, RPAP3, COPZ2, VPS45, RWDD2A, MLLT1, KCTD3, CCS, ZFYVE26, PMEL, FIS1,
GET1, ZNF174, SEC14L1, YIPF6, GLRX, DSN1, CTBP2, DPY30, MPV17L2, CERK, MOSPD2, OMA1, HELB, IDH2, FAM220BP, VPS36, INPP4A, RBM4B, BBS12, UROS, ZBTB38, SLC38A7, TRIB1, SDHD, EXD2,
CD200R1, FCGR2C, ARHGAP18, GOLPH3L, MINAR1, OAS2, PGM3, PPP1R3D, MUS81, RHBDD3, SLC35A5, HEXD, CDKN1C, APLF, HSDL1, RPUSD1, PSG7, DCBLD2, IBTK, DHX16, ANKDD1A, ERC1, SMARCA4, AARS2, SNAPC2,
SLC30A5, TENT5C, MMUT, NANS, SLC67A1, APOBEC3D, LIMS1, ATF1, TEX264, EHHADH, P4HB, CRIPT, YIPF2, DHDDS, BCKDK, NOMO3, ATP6V1C1, CHTF8, DYNC2LI1, POMK, PYGB, ABCB6, EXTL2, CNKSR1, DCC,
FBXO22, IMPACT, MRPS14, PIGV, ATP6V1D, LPCAT4, ANO8, CAV1, RUFY4, ALDH18A1, FUT8, BRD3OS, GGACT, OSBPL3, GAS6, TMEM14C, UBE3D, PLCXD2, PLPBP, THTPA, BCDIN3D, TEX2, DST, TMEM126B, MVB12A,
LRRN1, CCDC71, RAB40B, KCNK6, C2CD2, FAM114A1, SLC30A7, PPFIA3, PRDM15, STAU2, CHID1, FAM90A27P, BTK, TPP1, PMM2, EEF2KMT, NIPAL3, GSTM4, ATL1, SNAI3, CRYBB1, LCORL, ERCC2, RAB40AL, RWDD2B,
RDH10, TMEM69, LNP1, B3GALT6, TMEM14EP, EIF2S1, DERL3, BCAN, IFI35, GGT2P, GSTM2, ZNF879, LYSMD1, TMEM126A, ACOT13, ITGA10, RPUSD3, EMC1, OSBPL9, EML2, UQCC6, MAN1A1, PUSL1, ZNF473, QDPR,
MAP2K2, ACBD4, GBP3, SLC15A2, TMEM14B, GLG1, REEP3, PYCR2, TMEM117, ABHD12, TMEM182, RPP25, SLC38A9, TMX1, VPS54, DCPH1, MZB1, PLPP5, PRICKLE2, EIF2B3, SMARCAL1, TRAPPC6A, REEP5, GMPPA, ABHD10,
CYSTM1, RIOX2, ACSS2, PRSS21, MYO1D, PSMD8, POLR2I, NAA10, KIAA0319L, TSPAN31, TMEM45A, C1R, HGF, PKNOX1, IFITM2, MRPS5, PNPT1, SLC2A8, RAB6C, NEK1, ALDH2, ZNF322, PAOX, XBP1, UGP2,
FAM185A, BLOC1S6, SIRT2, ATG4C, PM20D1, FBXO16, IL15RA, RETSAT, RASAL3, SLC25A46, INPP1, CCL25, LBHD1, TECR, CDC14C, CLCN3, FAM90A13, TTC23, PPP3CB, TIGD2, MRPS10, POLN, SETDB2, BOLA1, SLC38A12,
SLC30A6, LACTB2, MPDU1, CCDC7, RNF5, ARSB, MTG2, STOML1, RMND5B, MAVS, KIF21A, BIRC8, HOXB3, NXPE3, L3MBTL2, TBC1D24, CRELD2, HDAC8, SFXN4, IGFLR1, APRT, OSTM1, ERAP1, ACOX3, NDUFC2-KCTD14,
PARL, NXT2, TRAPPC6B, MAGED1, SNAPIN, NAPEPLD, DYRK3, CLCC1, SMIM11, TAPBP, TMEM106A, ASTN2, MBLAC2, RPN2, DHRS4, CYSLTR1, ECH1, TCN2, PDE6D, ACO1, B2M, HEXA, LMAN2L, EFEMP1, ALDH6A1,
GPHN, CD59, HOOK2, TRNT1, SEMA4D, SLC25A20, RAD52, TMED10, VPS35L, GGTLC3, SMPDL3B, ARHGAP30, WNT5B, SLAMF6, CPD, PIM2, OCEL1, AGA, DOLK, IFT27, ZDHHC16, SPON2, PAPSS1, TBL3, SLC39A4,
YIPF5, DERA, RABEPK, PLXNC1, ANO6, SEC62, EAF2, LPXN, MED20, FAM90A19, SAR1B, RAD9A, WFS1, NBR1, TRADD, COQ8B, GGTLC2, GPATCH1, TMEM129, ECI1, KATNBL1, RMDN1, MAGI3, CERKL, STX8,
CHIT1, PCTP, AGAP2, GATD3, PDE4DIP, HEATR3, GM2A, DROSHA, ATP10D, KCTD1, CEP162, EPB41L1, ZDHHC9, BACE1, GPS1, SEC24A, SRPRA, DISC1, ARF4, DBT, ZNF275, HYAL2, ATP2C1, CLTA, TXNDC17,
RPAP1, METTL2B, CSTF3, RAB6D, SLC37A2, CLDND1, UBXN2B, PCED1B, WIPI1, XCR1, AKR7A2, HCFC2, FOCAD, B4GAT1, SLC12A3, TMEM39A, SULT1A3, ACSL4, CKAP2, SPCS2, TXNDC16, BUB3, SLAMF7, IFI27, MARS1,
LPIN1, LY6E, NMRK1, ABHD6, PSG8, DFFB, MRFAP1, JCHAIN, RINL, UNC45A, PTRH2, RNASEH2B, CLTC, DHFR2, TRMT2A, CITED2, IRF2, GNPDA1, SERPINI1, LRRC45, APOBEC3B, COPZ1, SIAE, ITGA4, DAB2IP,
BRK1, SCAMP5, TIMMDC1, GPR55, OGFOD3, XIAP, FBXO4, BCORL1, PSMC4, FCGR2B, ZNF880, DZIP3, GLCE, DNAJC10, TSR3, CISD2, FRZB, METTL5, STT3A, ZNF780A, BLVRB, HPS3, ZNF526, CSTF1, IRF4,
SSBP3, EIF4E3, FICD, TMEM200A, MPV17, EDC3, ZFYVE28, SEPTIN3, ELAC1, ATOX1, BFSP2, VWA5A, NT5C3A, IGLL5, CPT2, PSMC2, MRPL36, RAPGEF4, TP53RK, POC5, B3GALT4, TEX261, SEL1L, CLN3, MEN1,
MRI1, FOXRED1, GPR180, TMEM39B, LMAN1, GPX1, CEP83, DCAF7, CHPF, DNAAF10, STOM, TECPR1, MCCC1, RBM45, PRRC1, GHITM, PLA2G12A, ZNF160, CD300A, SLC25A4, GTPBP3, PTGR2, FAABTP, PSMB6, IL12RB1,
GOLGA2, ATP8B2, FAM217B, DNAJC1, POMGNT2, ARFIP1, DTWD1, GLB1, HSD17B12, FBN1, EYA3, SLC33A2, PSG3, TPD52, MST1, PTK2B, EIF5B, BET1, SSU72, RAB40A, SOWAHD, SLC33A1, CBY1, TXK, ZNF841,
AP2M1, M6PR, SLAMF1, AARS1, PELO, PARM1, SPHK2, MAN1A2, SLC71A2, BSG, KIFAP3, USP54, BLOC1S5, UAP1, COX11, ALDH9A1, SLC47A2, RNASE6, PHLDA3, MRPS2, TM7SF2, ME2, HPCAL1, PIGN, AVEN,
ZNF836, CYB5R5, KCNN3, HSCB, MFSD1, OSBP2, LSM12, PLEKHH3, RRP1, KIF13B, ZKSCAN3, UGGT2, TMEM80, CD274, ZNF341, GIN1, LAX1, KCNA2, PPP2R5B, TFCP2, CDC34, TOR1B, ZNG1E, TATDN1, DLG5,
CCDC47, KLHDC8B, MOGS, FAHD2B, NFU1, NAA11, CUEDC2, ZNF146, NIPSNAP1, CDK5, MPND, PRADC1, FAM90A2P, FKBP14, H2AC8, GGTLC1, STXBP4, GLE1, KRCC1, CDC14B, ECI2, DIPK1A, RNLS, VCP, RTN3,
DENND10, SLAIN1, PIAS4, SLFN11, AHCYL2, SLC50A1, POLR2D, H2BC5, ABHD3, MCUR1, H1-2, KEAP1, PDCD2, SLC45A4, ACSS1, TMEM143, MCCC2, NMRAL1, PPFIBP1, TXNDC9, BID, FAM86B2, LPIN3, ZNF688, SCARB2,
NDFIP2, NUDT14, MCEE, SEC24D, SGK1, DHRSX, ZNF347, CCR2, ANGEL1, CYB561, DMAC1, SNX27, TMEM179B, CACNB4, GTF2H5, PLEKHO2, CDIPT, COPS6, LARP1B, GMDS, NUDT9, CD226, PSG1, KLHL8, SLC12A4,
SKA2, ZNF189, MED18, NEK4, ATRN, NDST1, MLKL, PLOD3, UBN2, COQ9, CD27, PRPSAP1, SPRYD3, SLFN13, APOBEC3H, GRN, GOLIM4, SDC1, SGSM3, PAFAH2, SHROOM3, G6PC3, PHF6, UROD, DEPP1,
NAT1, CZIB, GSTZ1, SMUG1, COG4, UPK3A, NUGGC, BSPRY, OR4C6, MROH8, CBR1, MRPS31, ENTPD7, GNG5, METTL2A, NAT2, CRLS1, ALAS1, LYPLA1, CDKL5, STAT1, FAM8A1, CTSB, PLBD2, VSIR,
ARSK, RAP2A, TNFAIP2, KCTD21, TRIM14, TASL, YIF1A, ERCC8, RAB1C, TTC38, RRAGD, SCAMP3, SIL1, MGAT1, MLX, RAB13, GLRX2, CAB39L, SLC35E3, RHOT1, NEU1, KDM8, CD53, EPRS1, TTLL11,
POU2AF1, CADM1, INTS3, ARHGEF19, GPHRB, GABRR2, PPP1R13L, RAD50, FAM90A1, NRDC, B3GALT9, BORCS6, SLC25A11, OAF, HINFP, OAS1, TMED9, TRIM56, RAB10, ATG4A, MRPS16, QPCTL, ERGIC2, ZNF780B, PHAF1,
HOOK1, EHD4, IDNK, PPP2CB, HIBADH, MAP7D3, RPP25L, PEX10, ATP5IF1, GJB2, SLX4IP, MFSD11, JKAMP, PXMP4, SKAP2, FANCF, PKHD1L1, ZNG1C, MAGEH1, CREBL2, CCDC102A, PPP1R26, PIK3R3, FAM114A2, DTX3L,
SEC23IP, S100PBP, IFI27L1, CAPN1, ATPAF1, LMBRD2, QPRT, NUP62CL, ENKD1, PMEPA1, SYVN1, GBP1, APOBEC3G, AKR7A3, GNS, PRDM1, PIGF, PYCR1, SDAD1, IMMP1L, DNASE1, MRPL41, CCM2, COQ4, TTC9C,
ACP2, RTP4, ORC3, ZFHX2, RILP, IFI27L2, APOLD1, ISG15, IFNAR2, SUPT20H, CHODL, NELFE, PLGRKT, SKIC8, SSR1, FAM90A5, IPMK, PEPD, NDUFA2, SCRN3, MTUS1, TIFA, SCNN1B, C4B, PRKACA,
COPRS, TMEM65, CHAMP1, SYNM, SLC35C1, MTIF2, ZKSCAN4, PDHX, FUOM, ATP13A1, FITM2, TSLIG3A, OGFOD2, SIRAL1, OPA3, UGGT1, FASTKD3, FAM90A18, UBE2J2, ARMC10, ATP5MC1, RECQL5, ARL3, LIME1, GFOD2,
ZNF143, CEP57L1, ACADVL, SMTN, SLC25A42, CCR1, RALBP1, TMEM107, SLFN12, KANK1, CLHC1, STAMBP, IFITM3, ANXA9, TMEM165, VILL, ALG1, TBL2, TCF3, MED8, IGF2BP3, FARSA, ADCK5, FECH, ANAPC5,
EMC9, SCOC, ANKRD27, HOXB4, NDUFB2, MICU1, CEACAM1, MNDA, HDGFL2, COX18, OASL, DGCR6, SMYD4, ABHD14A, BHLHE41, NDUFV3, TMEM260, CSF2RB, UFSP2, SLC39A7, NCLN, BORCS8, ZNF235, NDUFA11, HYLS1,
GYS1, NINJ2, ADA, EMC4, SIRT5, SWI5, GNB3, PPP1R7, ALG2, FAM117A, FMO4, ZBTB42, ACVR2B, LRRC3, HYOU1, FAM90A16, FAM90A8, GLCCI1, TMEM141, TRIP11, RCN1, ALDH1L2, MSRB2, BATF2, SFMBT2,
CEP20, ACYP2, PHETA2, MOSPD1, MRPL50, SYNE1, WBP1L, SUCLA2, TRIM25, MRPS18B, NIT1, ISL2, NDUFS6, PKD2, SLC17A5, SDHC, RIMBP3, NDUFC1, ACSF3, CASP1, MLEC, STYX, UTP14C, SSNA1, GSTP1,
NDUFS8, FBXO39, AIG1, LARP1, IGIP, CFAP126, WDR25, ZNG1B, TTC1, MACC1, SND1, ACO2, CHPF2, PSMD10, PNOC, B3GALNT2, MFNG, TSPAN13, SPATS2, CARNMT1, ZNF609, RNASEL, FAM86B1, NDUFC2, MED11,
CHMP4C, ATP5PF, ACOT8, GNL3, FBXL6, NME6, ATRAID, LRRC8C, YAE1, XRCC4, CCZ1, GTPBP10, ALG8, NIPAL1, GYG1, POMGNT1, MTRES1, DTX3, CSNK2A3, UNC13B, ST6GAL1, FAM78A, GADD45GIP1, CPNE5, NDUFS7,
RCBTB2, DDB1, HSPG2, HDHD3, MRPL34, MAF, PLEKHN1, SULT1A4, PARG, FBXL16, MRPS18C, METRN, IGLL1, ZNF692, EIF4G1, DHX58, MEI1, IKBIP, GALNT2, LRRC8D, DCTN1, TMEM106B, TTI1, DUSP5, FAM227B,
DCXR, ZSWIM9, TRMT1L, RWDD4, CPSF2, XRRA1, SELENOF, MAGED2, MRPS18A, ZNF282, GTF2A2, MPLKIP, FLAD1, TMEM68, VPS72, CHCHD1, GALK1, ATG7, UQCC2, FAM89A, GIPC1, FAM90A10, ICAM2, TAPBPL, B4GALT3,
APOOL, TOR4A, ATP6AP1, PPM1K, DCAF6, ELMOD2, FAM220A, PARN, MANEA, HARBI1, ARF3, CA13, TVP23C, LRRIQ3, E2F3, RPUSD4, HEXB, MRPL17, ARFGAP3, SSPN, MDK, HS2ST1, TNFSF10, SLC1A4, SCRIB,
ABHD4, TLDC2, CYB5D2, RBM47, PIEZO1, LYSET, SOS1, ESR1, FKBPL, MBTPS2, TRAM2, COMMD4, CHDH, C4A, SEC61A1, TMX2, RBM12B, NAPA, CCDC90B, GNB1L, PDSS2, RAB6A, FLI1, NDUFB5, SIX5,
NUCB2, DOLPP1, MRPL57, PARP10, NEDD9, PPCDC, NCDN, C4B_2, GGT1, FERMT3, POLR2J, ETFB, SLC26A2, ZFYVE16, CKLF, SUOX, MRFAP1L1, KPTN, USO1, CTDSP1, ZNF518A, ZFP41, ATXN10, FOXRED2, HSPA13,
GBA1, CSRP1, RIMBP3C, RNASEH2C, MTFR1, RRP36, NDUFV1, VPS26B, PODXL, ARMCX2, BHLHA15, TMEM161A, PCCA, DNASE2, TMEM218, GOLGA7, ABHD8, AAMP, FAM90A17, TPMT, POLL, GPSM2, TYMP, IQGAP2, CAPN2,
LAMP5, PPOX, SURF1, C1GALT1C1, FAM89B, SMPD1, PLOD1, MFGE8, LARGE1, RNF170, SNUPN, SCIN, ZC2HC1A, DYNLL1, FAM171A1, SYNGR1, NPC2, SLC44A1, UBL5, MTX1, BST2, EYA2, HERC6, METTL1, MOV10,
TMEM184C, TRIM27, MRPL40, TRMT13, ANAPC16, ZNF786, UQCC1, RFT1, RAB5B, SSR4, AFG1L, FAM174A, ACVR1, OGG1, LY96, CLCN4, COPG1, RXYLT1, COPB2, SQOR, ZNF267, SEC13, SLC25A12, AGPAT3, LAP3,
GTF2H1, OGDH, CDPF1, IFIT1B, MPST, NIF3L1, CADPS2, PREB, SNX33, PCBD2, ITM2C, CEACAM7, CTSA, JSRP1, CHRNB1, GADD45A, ZFAT, IDH1, AFF1, COX15, AAAS, METTL6, SULT1A1, ANKRD46, CEP250,
CEP97, PRDX2, GIPR, SRBD1, POLR2L, BMP6, CHST2, SEC23B, PYHIN1, APEH, CTSD, PSMB2, SLCO5A1, EMC2, SLC25A23, SCFD2, MRPL20, PIGO, TK2, ORMDL3, TMEM70, RNF214, HSD17B4, EDEM3, PNKD,
NQO2, ACADS, CEACAM6, CMTM4, BCKDHB, HDLBP, STAP2, FAM219A, CPNE3, LZTFL1, RNF167, DERPC, SNAPC3, PITPNC1, BSCL2, FKBP15, TMEM198, SLC25A22, LRIF1, VKORC1, CHST15, MESD, DPAGT1, PLXNB2, FXN,
APOL1, KDELR2, TMEM14DP, PTP4A3, RIMOC1, TMEM205, MPZL1, CDKN2C, AP3D1, TCIRG1, SAMD9L, UNC119B, IFT74, MYCBP, PURA, RABIF, CLDN12, GCDH, CCPG1, MTX2, DRAP1, PSMB8, NELFB, DAPK1, PSME2,
PLEKHA4, POGLUT3, ALDH3A2, MAT2B, SDHB, MSANTD4, RNF34, RAB3B, TECPR2, OAZ1, ZNF665, PIGM, ARMC9, FKBP11, COASY, SAMHD1, TSHR, CFAP54, PRDX4, MAPDA, MGST2, TCEANC2, THAP2, TLR7, SEPHS1,
TRIM32, CREB3L4, DQX1, ZNF583, HMCES, HINT2, B3GNT9, GOSR2, ATP6V0E1, KIF1B, SLC35A4, CCDC134, TVP23B, ZFP64, NR1H3, TXNDC15, COMMD3, FCGR2A, STARD8, TFPT, PDP2, GGT3P, NLK, CAMKK2, ATF6B,
KDELR1, MIXL1, ALG3, ALG6, THAP1, PLS1, MYRF, ZNF524, MAP3K13, CNP, NOL3, SLC35B3, CYBC1, HSP90B1, ACADM, APOO, RHOU, ROCK2, LEPR, PDK1, ZMPSTE24, KIAA0513, MGMT, SLC35A1, JRKL,
FAM3C, DCP1B, APOL6, PSMA8, LDLRAP1, PDHA1, IER3IP1, PIN4, DENND1B, FRK, DNAJB9, CTBS, MRS2, RPRD1A, PCBD1, ZSWIM3, AKR1A1, GANAB, MANEAL, MST1L, LIN52, RASSF6, TBCEL, DOCK4, CORO1C,
CDKN2A, TXNRD2, PIP4P2, SPSB2, CD164, TMEM9, RAVER1, SUFU, ADGRG5, STBD1, NDUFA8, GLT8D1, KIAA0586, CHM, DDX18, MACROD1, VARS2, INO80E, SEC22A, ALAD, PNP, LDAH, SRP54, LAMC1, PLEKHA8,
APMAP, RNF13, NCSTN, TPST2, BCL2L13, SAMM50, TARS3, AKAP3, FAM90A24, GPHRA, VIPAS39, IGF2R, NDUFAF3, C8orf44-SGK3, CALU, MFAP3, NFYA, BCL2L14, AZI2, ARSA, RAB1B, ERLEC1, PDHB, DBP, TNFSF8,
NNT, SHISA5, RGS5, LIPA, AACS, EPHX2, SERINC3, ANKEF1, KLHDC3, TMEM140, AP3M1, STYXL1, RIMBP3B, PARP4, RNF24, ABHD18, NOMO1, SPCS1, TUFT1, ZNG1F, GBGT1, CYP4V2, FLOT1, PSMB9, OXSM,
NUDT6, FTL, APTX, TM7SF3, FAM50A, GUSB, RIC8B, LEAP2, MINPP1, NDUFB3, UFM1, POLR3A, INTS8, TSLIG1, PYCR3, TREX1, CRYL1, SLC4A2, DHFR, GMPR, MMACHC, MKKS, MPP1, HFE, RPS27L,
TRIM68, STK3, ECHS1, MON1A, PRPSAP2, TSHZ2, ABCB7, KCNMB3, RAB3D, CDH1, GTF2A1, TRIM69, TANGO2, AK9, TMEM254, TCEAL9, SLC26A6, HMGN3, CCDC117, AGPAT1, PSMA3, BCAS3, TIPE1, COPS7A, SERPINH1,
ERGIC3, CTNS, YES1, HSP90B2P, IFITM1, TRIM24, INSR, HNRNPLL, MRPL49, APOBEC3F, FAM90A26, PLSCR1, HS1BP3, POLH, TET1, FAR2, MON2, DCAF12, P2RY6, PHPT1, PPIE, ANAPC11, BLZF1, KIAA2013, TM9SF1,
SMIM15, CORO1B, DTD2, HDHD2, CARD6, STN1, GOLGA3, TBC1D10B, ITGA8, NMNAT1, HERPUD1, MPI, MX1, PPARA, EDA2R, CHST12, ALG11, ZC3H13, RNF213, COQ7, MRPL43, GNG5B, LAMP3, DDX1, SELENOS,
SGK3, TVP23C-CDRT4, AKR7L, RAB39B, PCMT1, KLHL27, HMBS, GLB1L, UBE2L6, APIP, POLR3B, MCOLN1, SLC16A14, UEVLD, TCAIM, ATP6V0A1, CANX, DNAJC15, ARL11, TST, FAM90A20, POLR3GL, HMGCL, HEATR5A, SLC39A8,
MTIF3, IMPDH1, ATP6V1A, CHEK2, TRIM35, CD38, TBCCD1, ISOC1, BCL2L1, MRPS11, FNDC3B, AK6, PRICKLE3, METTL13, PGPEP1, GBP2, TXLNA, TPRA1, PPP1R11, GSS, GFI1, SELENOK, ITGAL, TXNL4A, TMEM120A,
NAGLU, GOLGA5, FGFR1OP2, SS18L1, HID1, TRAPPC3, FBXO48, DPY19L1, NSMCE1, POFUT3, LIMD1, UBL7, PIGBOS1, SLC41A2, GTF2E1, CDIP1, DHRS4L2, TBXAS1, JAGN1, TUBG2, FKBP7, STIMATE, COL24A1, MRPS33
